Organism: Homo sapiens
Source: CellMarker 2.0 (part 1 of 2)
Tissue: Fetal gonad
Condition: normal

Marker genes (1127):
- ANKRD31: single-cell sequencing (PMID 28457750)
- ANKRD36BP2: single-cell sequencing (PMID 28457750)
- SPDYA: single-cell sequencing (PMID 28457750)
- SNAPC1: single-cell sequencing (PMID 28457750)
- AGO3 (argonaute RISC catalytic component 3): single-cell sequencing (PMID 28457750)
- NUFIP2: single-cell sequencing (PMID 28457750)
- GPHRA: single-cell sequencing (PMID 28457750)
- CD58: single-cell sequencing (PMID 28457750)
- CCSER2: single-cell sequencing (PMID 28457750)
- TERB1: reported as CCDC79; single-cell sequencing (PMID 28457750)
- PPP1R12B: single-cell sequencing (PMID 28457750)
- NAA35: single-cell sequencing (PMID 28457750)
- NAA20: single-cell sequencing (PMID 28457750)
- FAM135A: single-cell sequencing (PMID 28457750)
- NUDT21 (nudix hydrolase 21): single-cell sequencing (PMID 28457750)
- HCFC2: single-cell sequencing (PMID 28457750)
- WDSUB1: single-cell sequencing (PMID 28457750)
- PXT1: single-cell sequencing (PMID 28457750)
- DHX40: single-cell sequencing (PMID 28457750)
- SLC25A14: single-cell sequencing (PMID 28457750)
- PHYHIPL: single-cell sequencing (PMID 28457750)
- MORN2: single-cell sequencing (PMID 28457750)
- KLHL20: single-cell sequencing (PMID 28457750)
- BEND2: single-cell sequencing (PMID 28457750)
- CCDC66: single-cell sequencing (PMID 28457750)
- WASF1: single-cell sequencing (PMID 28457750)
- ADNP2: single-cell sequencing (PMID 28457750)
- RAD9B: single-cell sequencing (PMID 28457750)
- PHIP: single-cell sequencing (PMID 28457750)
- DNAH12: single-cell sequencing (PMID 28457750)
- ENKD1: single-cell sequencing (PMID 28457750)
- PLEKHA3: single-cell sequencing (PMID 28457750)
- LDHC: single-cell sequencing (PMID 28457750)
- OTUD6A: single-cell sequencing (PMID 28457750)
- CSAD: single-cell sequencing (PMID 28457750)
- AK9: single-cell sequencing (PMID 28457750)
- HINT3: single-cell sequencing (PMID 28457750)
- RASA1: single-cell sequencing (PMID 28457750)
- FAM50B: single-cell sequencing (PMID 28457750)
- RNF182: single-cell sequencing (PMID 28457750)
- PTPMT1 (protein tyrosine phosphatase mitochondrial 1): single-cell sequencing (PMID 28457750)
- SNAR-F: single-cell sequencing (PMID 28457750)
- RUNDC3B: single-cell sequencing (PMID 28457750)
- SLC4A1AP (solute carrier family 4 member 1 adaptor protein): single-cell sequencing (PMID 28457750)
- FAM169A: single-cell sequencing (PMID 28457750)
- ANKIB1: single-cell sequencing (PMID 28457750)
- LEAP2: single-cell sequencing (PMID 28457750)
- UBE2F: single-cell sequencing (PMID 28457750)
- PAWR: single-cell sequencing (PMID 28457750)
- APIP: single-cell sequencing (PMID 28457750)
- IFT54: single-cell sequencing (PMID 28457750)
- RNF212: single-cell sequencing (PMID 28457750)
- MMS22L: single-cell sequencing (PMID 28457750)
- SHCBP1L: single-cell sequencing (PMID 28457750)
- AGBL4-IT1: single-cell sequencing (PMID 28457750)
- ANKRD26P3: single-cell sequencing (PMID 28457750)
- CDK13: single-cell sequencing (PMID 28457750)
- NKTR: single-cell sequencing (PMID 28457750)
- BOC: single-cell sequencing (PMID 28457750)
- HMOX2: single-cell sequencing (PMID 28457750)
- BRD8: single-cell sequencing (PMID 28457750)
- FAM107B: single-cell sequencing (PMID 28457750)
- ZFC3H1: single-cell sequencing (PMID 28457750)
- ART3: single-cell sequencing (PMID 28457750)
- UBLCP1: single-cell sequencing (PMID 28457750)
- TAPT1: single-cell sequencing (PMID 28457750)
- TBR1: single-cell sequencing (PMID 28457750)
- TEX15: single-cell sequencing (PMID 28457750)
- OSBPL11: single-cell sequencing (PMID 28457750)
- TERB2: reported as C15orf43; single-cell sequencing (PMID 28457750)
- SLC35F5: single-cell sequencing (PMID 28457750)
- RNF157: single-cell sequencing (PMID 28457750)
- ZC3H11A: single-cell sequencing (PMID 28457750)
- NCAPH: single-cell sequencing (PMID 28457750)
- CUL3: single-cell sequencing (PMID 28457750)
- CEP63: single-cell sequencing (PMID 28457750)
- TRIM23: single-cell sequencing (PMID 28457750)
- SNAR-C4: single-cell sequencing (PMID 28457750)
- MLF1: single-cell sequencing (PMID 28457750)
- SAP30: single-cell sequencing (PMID 28457750)
- FBXL20: single-cell sequencing (PMID 28457750)
- KHDC1: single-cell sequencing (PMID 28457750)
- FHIP1A: reported as FAM160A1; single-cell sequencing (PMID 28457750)
- TMEM107: single-cell sequencing (PMID 28457750)
- ZER1: single-cell sequencing (PMID 28457750)
- PPP4R4: single-cell sequencing (PMID 28457750)
- HFM1: single-cell sequencing (PMID 28457750)
- VPS13C (vacuolar protein sorting 13 homolog C): single-cell sequencing (PMID 28457750)
- BBS10: single-cell sequencing (PMID 28457750)
- DNAJA4: single-cell sequencing (PMID 28457750)
- PJA2: single-cell sequencing (PMID 28457750)
- ZNF346: single-cell sequencing (PMID 28457750)
- LRRC41 (leucine rich repeat containing 41): single-cell sequencing (PMID 28457750)
- SPAG6: single-cell sequencing (PMID 28457750)
- C11orf24: single-cell sequencing (PMID 28457750)
- CEP120: single-cell sequencing (PMID 28457750)
- VCX3B: single-cell sequencing (PMID 28457750)
- NR3C1: single-cell sequencing (PMID 28457750)
- RAB3IP: single-cell sequencing (PMID 28457750)
- ARHGAP20: single-cell sequencing (PMID 28457750)
- SOS2: single-cell sequencing (PMID 28457750)
- C19orf38: single-cell sequencing (PMID 28457750)
- RTCA: single-cell sequencing (PMID 28457750)
- GSKIP: single-cell sequencing (PMID 28457750)
- ZDHHC17: single-cell sequencing (PMID 28457750)
- CALR3: single-cell sequencing (PMID 28457750)
- UBE2B: single-cell sequencing (PMID 28457750)
- DUT: single-cell sequencing (PMID 28457750)
- GALNS: single-cell sequencing (PMID 28457750)
- CNTD1: single-cell sequencing (PMID 28457750)
- BOLL: single-cell sequencing (PMID 28457750)
- MAP7: single-cell sequencing (PMID 28457750)
- PIK3R3 (phosphoinositide-3-kinase regulatory subunit 3): single-cell sequencing (PMID 28457750)
- UNC50: single-cell sequencing (PMID 28457750)
- PTK2 (protein tyrosine kinase 2): single-cell sequencing (PMID 28457750)
- KIAA1586: single-cell sequencing (PMID 28457750)
- TRAFD1: single-cell sequencing (PMID 28457750)
- RANBP17: single-cell sequencing (PMID 28457750)
- URI1: single-cell sequencing (PMID 28457750)
- DHX29: single-cell sequencing (PMID 28457750)
- IL13RA2: single-cell sequencing (PMID 28457750)
- TMCO1: single-cell sequencing (PMID 28457750)
- RAVER2: single-cell sequencing (PMID 28457750)
- WDR37: single-cell sequencing (PMID 28457750)
- MYCBPAP: single-cell sequencing (PMID 28457750)
- CCDC158: single-cell sequencing (PMID 28457750)
- TAOK1: single-cell sequencing (PMID 28457750)
- TEX12: single-cell sequencing (PMID 28457750)
- TMEM42: single-cell sequencing (PMID 28457750)
- CD55: single-cell sequencing (PMID 28457750)
- ABCA17P (ATP binding cassette subfamily A member 17, pseudogene): single-cell sequencing (PMID 28457750)
- OFD1: single-cell sequencing (PMID 28457750)
- DLX6: single-cell sequencing (PMID 28457750)
- DR1: single-cell sequencing (PMID 28457750)
- CYP19A1: single-cell sequencing (PMID 28457750)
- SYDE2: single-cell sequencing (PMID 28457750)
- GARNL3: single-cell sequencing (PMID 28457750)
- MPHOSPH6: reported as MPP6; single-cell sequencing (PMID 28457750)
- PAPOLG: single-cell sequencing (PMID 28457750)
- IL13RA1: single-cell sequencing (PMID 28457750)
- SOX30: single-cell sequencing (PMID 28457750)
- PCNX4: reported as PCNXL4; single-cell sequencing (PMID 28457750)
- MEIKIN: single-cell sequencing (PMID 28457750)
- XK: single-cell sequencing (PMID 28457750)
- ACTR3: single-cell sequencing (PMID 28457750)
- SYCE1: single-cell sequencing (PMID 28457750)
- C5orf58 (chromosome 5 open reading frame 58): single-cell sequencing (PMID 28457750)
- VPS13A: single-cell sequencing (PMID 28457750)
- POMT1: single-cell sequencing (PMID 28457750)
- PAK1 (p21 (RAC1) activated kinase 1): single-cell sequencing (PMID 28457750)
- FAM117A: single-cell sequencing (PMID 28457750)
- ZFYVE16: single-cell sequencing (PMID 28457750)
- BCAP29: single-cell sequencing (PMID 28457750)
- IFT57: single-cell sequencing (PMID 28457750)
- FAM9B: single-cell sequencing (PMID 28457750)
- ATF7IP2: single-cell sequencing (PMID 28457750)
- PDHA1: single-cell sequencing (PMID 28457750)
- SPO11: single-cell sequencing (PMID 28457750)
- UBE2Q1: single-cell sequencing (PMID 28457750)
- GTF2H1: single-cell sequencing (PMID 28457750)
- PYCR2: single-cell sequencing (PMID 28457750)
- AP1S2: single-cell sequencing (PMID 28457750)
- TAFAZZIN (tafazzin, phospholipid-lysophospholipid transacylase): reported as TAZ; single-cell sequencing (PMID 28457750)
- TCEAL3: single-cell sequencing (PMID 28457750)
- LCORL: single-cell sequencing (PMID 28457750)
- ANKRD62: single-cell sequencing (PMID 28457750)
- IST1: single-cell sequencing (PMID 28457750)
- CCNB3: single-cell sequencing (PMID 28457750)
- DECR2: single-cell sequencing (PMID 28457750)
- BTBD18: single-cell sequencing (PMID 28457750)
- CCDC28A: single-cell sequencing (PMID 28457750)
- CFL1P1: single-cell sequencing (PMID 28457750)
- ADARB1: single-cell sequencing (PMID 28457750)
- ARIH2: single-cell sequencing (PMID 28457750)
- H2AC1: reported as HIST1H2AA; single-cell sequencing (PMID 28457750)
- BBS4: single-cell sequencing (PMID 28457750)
- SPAG16: single-cell sequencing (PMID 28457750)
- NCOA5: single-cell sequencing (PMID 28457750)
- ORMDL1: single-cell sequencing (PMID 28457750)
- HSF2: single-cell sequencing (PMID 28457750)
- MYEF2: single-cell sequencing (PMID 28457750)
- RP2: single-cell sequencing (PMID 28457750)
- FAM217B: single-cell sequencing (PMID 28457750)
- CRAMP1: reported as CRAMP1L; single-cell sequencing (PMID 28457750)
- SH3GLB1: single-cell sequencing (PMID 28457750)
- FBXL5: single-cell sequencing (PMID 28457750)
- ANKRD28: single-cell sequencing (PMID 28457750)
- RNF6: single-cell sequencing (PMID 28457750)
- KIF1A (kinesin family member 1A): single-cell sequencing (PMID 28457750)
- CSTF3: single-cell sequencing (PMID 28457750)
- C1D: single-cell sequencing (PMID 28457750)
- SKAP1: single-cell sequencing (PMID 28457750)
- ZNF76: single-cell sequencing (PMID 28457750)
- LAMTOR3: single-cell sequencing (PMID 28457750)
- ARV1: single-cell sequencing (PMID 28457750)
- HIGD1A: single-cell sequencing (PMID 28457750)
- TIPE3: single-cell sequencing (PMID 28457750)
- ZDHHC4: single-cell sequencing (PMID 28457750)
- PCM1: single-cell sequencing (PMID 28457750)
- SORT1: single-cell sequencing (PMID 28457750)
- HERC5: single-cell sequencing (PMID 28457750)
- CNTLN: single-cell sequencing (PMID 28457750)
- KCNA3: single-cell sequencing (PMID 28457750)
- REL: single-cell sequencing (PMID 28457750)
- CKAP5 (cytoskeleton associated protein 5): single-cell sequencing (PMID 28457750)
- ZNF433: single-cell sequencing (PMID 28457750)
- SCRN3 (secernin 3): single-cell sequencing (PMID 28457750)
- DMXL2: single-cell sequencing (PMID 28457750)
- VPS45: single-cell sequencing (PMID 28457750)
- CLGN: single-cell sequencing (PMID 28457750)
- VAPA: single-cell sequencing (PMID 28457750)
- NFAT5: single-cell sequencing (PMID 28457750)
- FBXO25: single-cell sequencing (PMID 28457750)
- ID2 (inhibitor of DNA binding 2): single-cell sequencing (PMID 28457750)
- PPM1F: single-cell sequencing (PMID 28457750)
- NDFIP2: single-cell sequencing (PMID 28457750)
- OXR1: single-cell sequencing (PMID 28457750)
- RNF19A: single-cell sequencing (PMID 28457750)
- RNF32: single-cell sequencing (PMID 28457750)
- CLTCL1: single-cell sequencing (PMID 28457750)
- HPRT1: single-cell sequencing (PMID 28457750)
- DNAAF9 (dynein axonemal assembly factor 9): reported as C20orf194; single-cell sequencing (PMID 28457750)
- TMED2 (transmembrane p24 trafficking protein 2): single-cell sequencing (PMID 28457750)
- MEIOC: reported as C17orf104; single-cell sequencing (PMID 28457750)
- SENP7 (SUMO specific peptidase 7): single-cell sequencing (PMID 28457750)
- PIP5K1A: single-cell sequencing (PMID 28457750)
- TACC1: single-cell sequencing (PMID 28457750)
- TC2N (tandem C2 domains, nuclear): single-cell sequencing (PMID 28457750)
- SNX9: single-cell sequencing (PMID 28457750)
- TBC1D15: single-cell sequencing (PMID 28457750)
- LZIC: single-cell sequencing (PMID 28457750)
- MAPDA: single-cell sequencing (PMID 28457750)
- VEZF1: single-cell sequencing (PMID 28457750)
- COX8C: single-cell sequencing (PMID 28457750)
- PHF21A: single-cell sequencing (PMID 28457750)
- TERF2IP: single-cell sequencing (PMID 28457750)
- VPS29: single-cell sequencing (PMID 28457750)
- FBXO47: single-cell sequencing (PMID 28457750)
- INCA1 (inhibitor of CDK, cyclin A1 interacting protein 1): single-cell sequencing (PMID 28457750)
- UBE2D4: single-cell sequencing (PMID 28457750)
- SH3RF1: single-cell sequencing (PMID 28457750)
- C17orf75: single-cell sequencing (PMID 28457750)
- TRAPPC6B: single-cell sequencing (PMID 28457750)
- TXLNA: single-cell sequencing (PMID 28457750)
- MBIP: single-cell sequencing (PMID 28457750)
- HECTD2: single-cell sequencing (PMID 28457750)
- DDX4 (DEAD-box helicase 4): single-cell sequencing (PMID 28457750)
- RBL2: single-cell sequencing (PMID 28457750)
- PBX3: single-cell sequencing (PMID 28457750)
- KRIT1: single-cell sequencing (PMID 28457750)
- H4C3: reported as HIST1H4C; single-cell sequencing (PMID 28457750)
- ARHGAP21: single-cell sequencing (PMID 28457750)
- EIF1B: single-cell sequencing (PMID 28457750)
- TASOR: reported as FAM208A; single-cell sequencing (PMID 28457750)
- RPA4: single-cell sequencing (PMID 28457750)
- ACER3: single-cell sequencing (PMID 28457750)
- CCNE2: single-cell sequencing (PMID 28457750)
- EP400 (E1A binding protein p400): single-cell sequencing (PMID 28457750)
- STRIP2: single-cell sequencing (PMID 28457750)
- BBOF1 (basal body orientation factor 1): reported as CCDC176; single-cell sequencing (PMID 28457750)
- BNC1 (basonuclin zinc finger protein 1): single-cell sequencing (PMID 28457750)
- ATP11B: single-cell sequencing (PMID 28457750)
- ZNF185: single-cell sequencing (PMID 28457750)
- P4HA2: single-cell sequencing (PMID 28457750)
- CHIC2: single-cell sequencing (PMID 28457750)
- ZNF800: single-cell sequencing (PMID 28457750)
- BCAP31: single-cell sequencing (PMID 28457750)
- SOCS7: single-cell sequencing (PMID 28457750)
- ZNF92: single-cell sequencing (PMID 28457750)
- ABHD5: single-cell sequencing (PMID 28457750)
- ULK2: single-cell sequencing (PMID 28457750)
- FNIP1: single-cell sequencing (PMID 28457750)
- THAP10: single-cell sequencing (PMID 28457750)
- IFIH1: single-cell sequencing (PMID 28457750)
- ACSS2: single-cell sequencing (PMID 28457750)
- FKBP6: single-cell sequencing (PMID 28457750)
- ZCWPW1: single-cell sequencing (PMID 28457750)
- HYCC1: single-cell sequencing (PMID 28457750)
- CIAPIN1: single-cell sequencing (PMID 28457750)
- NSUN7: single-cell sequencing (PMID 28457750)
- LMLN (leishmanolysin like peptidase): single-cell sequencing (PMID 28457750)
- CFL2 (cofilin 2): single-cell sequencing (PMID 28457750)
- ARPC5: single-cell sequencing (PMID 28457750)
- PPIL6: single-cell sequencing (PMID 28457750)
- CCDC73: single-cell sequencing (PMID 28457750)
- PLK2: single-cell sequencing (PMID 28457750)
- UVSSA: single-cell sequencing (PMID 28457750)
- LPGAT1: single-cell sequencing (PMID 28457750)
- TMEM116: single-cell sequencing (PMID 28457750)
- EMC2: single-cell sequencing (PMID 28457750)
- KRABD1: single-cell sequencing (PMID 28457750)
- KDM2A: single-cell sequencing (PMID 28457750)
- TMEM80: single-cell sequencing (PMID 28457750)
- EPS15: single-cell sequencing (PMID 28457750)
- FTCD: single-cell sequencing (PMID 28457750)
- TEX30: single-cell sequencing (PMID 28457750)
- SUCO: single-cell sequencing (PMID 28457750)
- C1orf146: single-cell sequencing (PMID 28457750)
- ZBTB18: single-cell sequencing (PMID 28457750)
- TRIP12: single-cell sequencing (PMID 28457750)
- FAM229B: single-cell sequencing (PMID 28457750)
- PEG3: single-cell sequencing (PMID 28457750)
- RPL23AP53: single-cell sequencing (PMID 28457750)
- STT3A: single-cell sequencing (PMID 28457750)
- PFN4: single-cell sequencing (PMID 28457750)
- TMEM225B: reported as GS1-259H13.2; single-cell sequencing (PMID 28457750)
- RANBP6: single-cell sequencing (PMID 28457750)
- SPESP1 (sperm equatorial segment protein 1): single-cell sequencing (PMID 28457750)
- MYDGF: single-cell sequencing (PMID 28457750)
- RABGAP1: single-cell sequencing (PMID 28457750)
- MNS1: single-cell sequencing (PMID 28457750)
- DMRTB1: single-cell sequencing (PMID 28457750)
- DECR1: single-cell sequencing (PMID 28457750)
- DZIP1: single-cell sequencing (PMID 28457750)
- NEK4: single-cell sequencing (PMID 28457750)
- FBXO43: single-cell sequencing (PMID 28457750)
- RABL2A: single-cell sequencing (PMID 28457750)
- PPP2R3C: single-cell sequencing (PMID 28457750)
- EFCAB7 (EF-hand calcium binding domain 7): single-cell sequencing (PMID 28457750)
- MAGEB3: single-cell sequencing (PMID 28457750)
- TMEM98: single-cell sequencing (PMID 28457750)
- DYDC1: single-cell sequencing (PMID 28457750)
- TBC1D19: single-cell sequencing (PMID 28457750)
- AK3: single-cell sequencing (PMID 28457750)
- GLCE: single-cell sequencing (PMID 28457750)
- MSL1: single-cell sequencing (PMID 28457750)
- RPS6KA3: single-cell sequencing (PMID 28457750)
- TTC28-AS1: single-cell sequencing (PMID 28457750)
- RRAGB: single-cell sequencing (PMID 28457750)
- ARID2: single-cell sequencing (PMID 28457750)
- GOLGA1 (golgin A1): single-cell sequencing (PMID 28457750)
- CCDC136: single-cell sequencing (PMID 28457750)
- NF1: single-cell sequencing (PMID 28457750)
- GLRX3: single-cell sequencing (PMID 28457750)
- SENP1: single-cell sequencing (PMID 28457750)
- SEC11A: single-cell sequencing (PMID 28457750)
- MED14: single-cell sequencing (PMID 28457750)
- NECTIN3 (nectin cell adhesion molecule 3): reported as PVRL3; single-cell sequencing (PMID 28457750)
- CDKL2: single-cell sequencing (PMID 28457750)
- TRAF3: single-cell sequencing (PMID 28457750)
- ATOSA: single-cell sequencing (PMID 28457750)
- EFCAB5: single-cell sequencing (PMID 28457750)
- DRC9: single-cell sequencing (PMID 28457750)
- CCDC83: single-cell sequencing (PMID 28457750)
- PTPDC1: single-cell sequencing (PMID 28457750)
- HOXC9: single-cell sequencing (PMID 28457750)
- EPM2AIP1: single-cell sequencing (PMID 28457750)
- RNFT1: single-cell sequencing (PMID 28457750)
- ARL1: single-cell sequencing (PMID 28457750)
- LATS1: single-cell sequencing (PMID 28457750)
- MAP3K2: single-cell sequencing (PMID 28457750)
- HYLS1: single-cell sequencing (PMID 28457750)
- MED13L: single-cell sequencing (PMID 28457750)
- ERCC3: single-cell sequencing (PMID 28457750)
- TESMIN: reported as MTL5; single-cell sequencing (PMID 28457750)
- PARD6B: single-cell sequencing (PMID 28457750)
- TMEM64: single-cell sequencing (PMID 28457750)
- DCAF4L1: single-cell sequencing (PMID 28457750)
- MAD2L1 (mitotic arrest deficient 2 like 1): single-cell sequencing (PMID 28457750)
- MERTK (MER proto-oncogene, tyrosine kinase): single-cell sequencing (PMID 28457750)
- TAF4B: single-cell sequencing (PMID 28457750)
- CHEK2P2: single-cell sequencing (PMID 28457750)
- ZNF606: single-cell sequencing (PMID 28457750)
- LCMT2: single-cell sequencing (PMID 28457750)
- ANKRD30BP2: single-cell sequencing (PMID 28457750)
- STX18: single-cell sequencing (PMID 28457750)
- CREBRF: single-cell sequencing (PMID 28457750)
- TBCCD1: single-cell sequencing (PMID 28457750)
- CCDC88A: single-cell sequencing (PMID 28457750)
- LCOR (ligand dependent nuclear receptor corepressor): single-cell sequencing (PMID 28457750)
- PHOSPHO2: single-cell sequencing (PMID 28457750)
- RICTOR: single-cell sequencing (PMID 28457750)
- SPART: reported as SPG20; single-cell sequencing (PMID 28457750)
- ZHX1 (zinc fingers and homeoboxes 1): single-cell sequencing (PMID 28457750)
- PHF7: single-cell sequencing (PMID 28457750)
- SMIM14: single-cell sequencing (PMID 28457750)
- FZD3 (frizzled class receptor 3): single-cell sequencing (PMID 28457750)
- RNF19B: single-cell sequencing (PMID 28457750)
- VCX2: single-cell sequencing (PMID 28457750)
- REC114: single-cell sequencing (PMID 28457750)
- LYST: single-cell sequencing (PMID 28457750)
- NR2F1: single-cell sequencing (PMID 28457750)
- DNAJC10: single-cell sequencing (PMID 28457750)
- CYP11A1: single-cell sequencing (PMID 28457750)
- RPL23AP7: single-cell sequencing (PMID 28457750)
- ZNF43: single-cell sequencing (PMID 28457750)
- SRR: single-cell sequencing (PMID 28457750)
- FBXO3: single-cell sequencing (PMID 28457750)
- RWDD2B (RWD domain containing 2B): single-cell sequencing (PMID 28457750)
- TDRD6: single-cell sequencing (PMID 28457750)
- FAM9C: single-cell sequencing (PMID 28457750)
- PPP1R36: single-cell sequencing (PMID 28457750)
- GPAA1: single-cell sequencing (PMID 28457750)
- CRYBG3: single-cell sequencing (PMID 28457750)
- CCDC93: single-cell sequencing (PMID 28457750)
- CCDC15: single-cell sequencing (PMID 28457750)
- SNAR-G1: single-cell sequencing (PMID 28457750)
- TMEM175: single-cell sequencing (PMID 28457750)
- GABRB2 (gamma-aminobutyric acid type A receptor subunit beta2): single-cell sequencing (PMID 28457750)
- VPS37A: single-cell sequencing (PMID 28457750)
- PFN2: single-cell sequencing (PMID 28457750)
- THAP2: single-cell sequencing (PMID 28457750)
- IFIT5: single-cell sequencing (PMID 28457750)
- DNAAF8: reported as C16orf71; single-cell sequencing (PMID 28457750)
- ASZ1: single-cell sequencing (PMID 28457750)
- MGA: single-cell sequencing (PMID 28457750)
- LRRFIP2: single-cell sequencing (PMID 28457750)
- GPBP1: single-cell sequencing (PMID 28457750)
- ZBED11: single-cell sequencing (PMID 28457750)
- UBA6: single-cell sequencing (PMID 28457750)
- DLG5-AS1: single-cell sequencing (PMID 28457750)
- DPY19L1P1: single-cell sequencing (PMID 28457750)
- FBXO4: single-cell sequencing (PMID 28457750)
- CIPC: single-cell sequencing (PMID 28457750)
- ZRANB2 (zinc finger RANBP2-type containing 2): single-cell sequencing (PMID 28457750)
- SAMD15: single-cell sequencing (PMID 28457750)
- CCDC172 (coiled-coil domain containing 172): single-cell sequencing (PMID 28457750)
- ARHGAP9: single-cell sequencing (PMID 28457750)
- ZFR: single-cell sequencing (PMID 28457750)
- CENPP: single-cell sequencing (PMID 28457750)
- CCT6B: single-cell sequencing (PMID 28457750)
- PI4KA: single-cell sequencing (PMID 28457750)
- RTL5: reported as MAR5; single-cell sequencing (PMID 28457750)
- ASAP1: single-cell sequencing (PMID 28457750)
- C10orf88: single-cell sequencing (PMID 28457750)
- SLC35G2: single-cell sequencing (PMID 28457750)
- ROCK2: single-cell sequencing (PMID 28457750)
- HIPK1: single-cell sequencing (PMID 28457750)
- NECAB1: single-cell sequencing (PMID 28457750)
- CFAP300: reported as C11orf70; single-cell sequencing (PMID 28457750)
- ARFRP1: single-cell sequencing (PMID 28457750)
- CCDC150: single-cell sequencing (PMID 28457750)
- PDIK1L (PDLIM1 interacting kinase 1 like): single-cell sequencing (PMID 28457750)
- SLC6A10P: single-cell sequencing (PMID 28457750)
- HYDIN: single-cell sequencing (PMID 28457750)
- SATB1: single-cell sequencing (PMID 28457750)
- FBXO11: single-cell sequencing (PMID 28457750)
- MCM3AP-AS1: single-cell sequencing (PMID 28457750)
- CD46: single-cell sequencing (PMID 28457750)
- VCX3A: single-cell sequencing (PMID 28457750)
- RAD51C: single-cell sequencing (PMID 28457750)
- YTHDF2: single-cell sequencing (PMID 28457750)
- SRRM2-AS1: single-cell sequencing (PMID 28457750)
- SNX13 (sorting nexin 13): single-cell sequencing (PMID 28457750)
- UAP1: single-cell sequencing (PMID 28457750)
- OSBPL8: single-cell sequencing (PMID 28457750)
- HLA-B: single-cell sequencing (PMID 28457750)
- AGPS: single-cell sequencing (PMID 28457750)
- GPAT2: single-cell sequencing (PMID 28457750)
- FSD1L: single-cell sequencing (PMID 28457750)
- HESX1: single-cell sequencing (PMID 28457750)
- UBE3A: single-cell sequencing (PMID 28457750)
- MXD1: single-cell sequencing (PMID 28457750)
- SELENOT: reported as SELT; single-cell sequencing (PMID 28457750)
- BRD1: single-cell sequencing (PMID 28457750)
- ZNF622: single-cell sequencing (PMID 28457750)
- RAE1: single-cell sequencing (PMID 28457750)
- RNASEH2B: single-cell sequencing (PMID 28457750)
- DENND5B: single-cell sequencing (PMID 28457750)
- EYA3: single-cell sequencing (PMID 28457750)
- PTPRG-AS1: single-cell sequencing (PMID 28457750)
- ADD1: single-cell sequencing (PMID 28457750)
- SNAR-E: single-cell sequencing (PMID 28457750)
- ZNF398 (zinc finger protein 398): single-cell sequencing (PMID 28457750)
- LRP11: single-cell sequencing (PMID 28457750)
- ZDHHC13 (zDHHC palmitoyltransferase 13): single-cell sequencing (PMID 28457750)
- RAD21L1: single-cell sequencing (PMID 28457750)
- RSRP1: single-cell sequencing (PMID 28457750)
- AJUBA: single-cell sequencing (PMID 28457750)
- CISD2: single-cell sequencing (PMID 28457750)
- PHKB: single-cell sequencing (PMID 28457750)
- MST1P2: single-cell sequencing (PMID 28457750)
- ADSS2: reported as ADSS; single-cell sequencing (PMID 28457750)
- PAGE2B (PAGE family member 2B): single-cell sequencing (PMID 28457750)
- TSPYL5: single-cell sequencing (PMID 28457750)
- HSPA14: single-cell sequencing (PMID 28457750)
- SGO2: reported as SGOL2; single-cell sequencing (PMID 28457750)
- LRRIQ3: single-cell sequencing (PMID 28457750)
- RORA-AS1: single-cell sequencing (PMID 28457750)
- FARP2: single-cell sequencing (PMID 28457750)
- SYCP2: single-cell sequencing (PMID 28457750)
- WHAMMP3: single-cell sequencing (PMID 28457750)
- PRSS21 (serine protease 21): single-cell sequencing (PMID 28457750)
- HDAC6: single-cell sequencing (PMID 28457750)
- DEUP1: reported as CCDC67; single-cell sequencing (PMID 28457750)
- TPTE: single-cell sequencing (PMID 28457750)
- NKAP: single-cell sequencing (PMID 28457750)
- FAM228B (family with sequence similarity 228 member B): single-cell sequencing (PMID 28457750)
- UBE2E3 (ubiquitin conjugating enzyme E2 E3): single-cell sequencing (PMID 28457750)
- NUP210L: single-cell sequencing (PMID 28457750)
- BRME1: reported as C19orf57; single-cell sequencing (PMID 28457750)
- SCCPDH: single-cell sequencing (PMID 28457750)
- CDC42SE2: single-cell sequencing (PMID 28457750)
- SNAR-C3: single-cell sequencing (PMID 28457750)
- USP37: single-cell sequencing (PMID 28457750)
- ILKAP: single-cell sequencing (PMID 28457750)
- BBS7: single-cell sequencing (PMID 28457750)
- CHAF1A: single-cell sequencing (PMID 28457750)
- LIMK2: single-cell sequencing (PMID 28457750)
- CDKL3: single-cell sequencing (PMID 28457750)
- NFS1: single-cell sequencing (PMID 28457750)
- GSAP: single-cell sequencing (PMID 28457750)
- PIK3C2A: single-cell sequencing (PMID 28457750)
- H1-4: reported as HIST1H1E; single-cell sequencing (PMID 28457750)
- COG4: single-cell sequencing (PMID 28457750)
- ELOVL1: single-cell sequencing (PMID 28457750)
- BRD10: single-cell sequencing (PMID 28457750)
- SNX16 (sorting nexin 16): single-cell sequencing (PMID 28457750)
- POMC: single-cell sequencing (PMID 28457750)
- ZNF664: single-cell sequencing (PMID 28457750)
- USP6: single-cell sequencing (PMID 28457750)
- KIF20B: single-cell sequencing (PMID 28457750)
- N4BP2L2: single-cell sequencing (PMID 28457750)
- NOTCH2NLA: reported as NOTCH2NL; single-cell sequencing (PMID 28457750)
- SPA17 (sperm autoantigenic protein 17): single-cell sequencing (PMID 28457750)
- SYCE2: single-cell sequencing (PMID 28457750)
- KCNQ1OT1: single-cell sequencing (PMID 28457750)
- MXI1: single-cell sequencing (PMID 28457750)
- KIF18A: single-cell sequencing (PMID 28457750)
- PAGE5: single-cell sequencing (PMID 28457750)
- FANCL: single-cell sequencing (PMID 28457750)
- SLC25A4 (solute carrier family 25 member 4): single-cell sequencing (PMID 28457750)
- GLE1: single-cell sequencing (PMID 28457750)
- MTMR6: single-cell sequencing (PMID 28457750)
- MTDH: single-cell sequencing (PMID 28457750)
- KLF10: single-cell sequencing (PMID 28457750)
- LUZP1: single-cell sequencing (PMID 28457750)
- CETN3: single-cell sequencing (PMID 28457750)
- MPP2: single-cell sequencing (PMID 28457750)
- LRCH2 (leucine rich repeats and calponin homology domain containing 2): single-cell sequencing (PMID 28457750)
- GIGYF2: single-cell sequencing (PMID 28457750)
- B2M (beta-2-microglobulin): single-cell sequencing (PMID 28457750)
- PAIP1: single-cell sequencing (PMID 28457750)
- PTGER4P2-CDK2AP2P2 (PTGER4P2-CDK2AP2P2 readthrough, transcribed pseudogene): single-cell sequencing (PMID 28457750)
- SPOPL: single-cell sequencing (PMID 28457750)
- UPB1: single-cell sequencing (PMID 28457750)
- NOTCH2: single-cell sequencing (PMID 28457750)
- TCF12: single-cell sequencing (PMID 28457750)
- PHLPP2: single-cell sequencing (PMID 28457750)
- PHF8: single-cell sequencing (PMID 28457750)
- POT1: single-cell sequencing (PMID 28457750)
- WARS1: reported as WARS; single-cell sequencing (PMID 28457750)
- COLEC11: single-cell sequencing (PMID 28457750)
- CCDC152: single-cell sequencing (PMID 28457750)
- SYCE3: single-cell sequencing (PMID 28457750)
- BTG3: single-cell sequencing (PMID 28457750)
- CEP83: single-cell sequencing (PMID 28457750)
- PHLPP1: single-cell sequencing (PMID 28457750)
- SEC22C: single-cell sequencing (PMID 28457750)
- CRNDE: single-cell sequencing (PMID 28457750)
- TRAPPC8: single-cell sequencing (PMID 28457750)
- DMRTC2: single-cell sequencing (PMID 28457750)
- ADSS1: reported as ADSSL1; single-cell sequencing (PMID 28457750)
- IFT88: single-cell sequencing (PMID 28457750)
- POLI: single-cell sequencing (PMID 28457750)
- CCDC121: single-cell sequencing (PMID 28457750)
- ZNF445: single-cell sequencing (PMID 28457750)
- ZNF441: single-cell sequencing (PMID 28457750)
- TUBGCP3: single-cell sequencing (PMID 28457750)
- ATF1: single-cell sequencing (PMID 28457750)
- TERF1 (telomeric repeat binding factor 1): single-cell sequencing (PMID 28457750)
- ALDH3A2: single-cell sequencing (PMID 28457750)
- C22orf23: single-cell sequencing (PMID 28457750)
- C18orf63: single-cell sequencing (PMID 28457750)
- JMJD1C: single-cell sequencing (PMID 28457750)
- FBXO15: single-cell sequencing (PMID 28457750)

Cell type: Meiotic prophase fetal germ cell, Fetal gonad
Cell Ontology: CL:0000586
Papers: Single-Cell RNA-Seq Analysis Maps Development of Human Germline Cells and Gonadal Niche Interactions. Cell stem cell 2017 (PMID 28457750)
